Organism: Homo sapiens
Source: GTRD 20.06
Method: at least one ChIP-seq meta-cluster of the factor in the promoter, -1000 to +100 bp from the transcription start site

Bound genes (3221):
POMK ARMH4 MIR4664 UBOX5 TIGD1 DRAM2 BMF TCERG1 POLR3E MIR132 TCF7 TUBGCP5 ABCE1 POLR3A ENSG00000225806 DMAC2 NUDCD1 ZMYM5 ARHGAP15 TPRG1L DOCK10 ANAPC5 RPIA PBX1 UBXN4
HES6 ADAMTS1 ODAM OPA1 ENSG00000273129 CAMSAP1 CDKN2C PLEKHA8 UQCRFS1 TEX2 MPP2 TPRN NTRAS USP36 PHB1 PDPR2P HERPUD2 AL360012.1 ESYT1 DICER1 SACK1F EDF1 C1orf52 ENSG00000181135 ORC6
SWI5 CCDC47 RANGAP1 LOC124900530 PRSS36 LINC01787 WAPL USP49 ZFYVE1 EBAG9 AC093249.2 PTCD3 NPHP1 SECTM1 AC211433.2 ENSG00000282840 RPL24 AC010198.1 COPE AC242426.2 NUP54 NAIF1 RPRD1B PLD1 AC012615.1
ENSG00000278388 ADTRP ENSG00000239944 RAB1A NRG2 LOC100289230 ENSG00000279005 NDUFC2-KCTD14 AC006159.2 LITATS1 ANKRA2 WDR24 NR1H2 DAAM1 RMRP HCG20 MIR4289 ENSG00000260742 LINC01513 HERPUD2-AS1 EIF3F YTHDF1 ECE2 TRAM1 PRCP
KCTD1 CPA4 PPP1R37 SNRPA1-DT ENSG00000205622 IRX3 BTRC AAGAB RAC2 ARNT2 PLA2G12A LINC02846 ZNF567 MARVELD1 PSMA1 DGLUCY PDE8A FTH1 PHKA2 ITGB1 ENSG00000253603 PFDN4 UQCC1 USH1C WDR36
ENSG00000124593 PARP1 ENSG00000266527 ENSG00000230185 ENSG00000272057 LTBP1 ENSG00000264538 ZBED8L KIF3B UBC USP48 FLNB ENSG00000273154 SMARCD2 GSTCD LOC105371240 FREM2 CNBD2 CRYGEP R3HCC1L RN7SL398P PLSCR2 FBXO15 H4C2 TERF2
ZNF687 POLB PES1 CYBA ENSG00000279799 OR13C2 AC087749.2 ZNF385A POLR2J4 MDH1 LINC00479 SLC35B4 GFUS PPP4R3A ZCCHC8 CSTF3 PITPNM1 KLF10 HSD11B1L AKR1B1 ENSG00000259687 NPIPB8 RBM33-DT TMEM245 GRHL2
AC103808.2 HROB SLC12A8 ITPRID2 MSMO1 AL121759.2 IMPDH1 TMEM164 SENP5 SIPA1L3 TFRC GOT2P3 SEMA3B RAB11FIP5 ENSG00000236164 CASP4 ULK4 ENSG00000218483 SNORA13 ENC1 RASSF1 KLHDC9 PAIP2 TMEM105 TRAPPC3L
ZSCAN29 HM13 PIK3R2 ARID4A TRMT10C DAGLB RASAL2-AS1 LAMA2 COX4I1 ENSG00000255958 FRS3 YWHAE OBSL1 PEX26 DYNLL2-DT SRP14-DT NGRN RAPGEF3 ST3GAL1 PDE7A TEX12 ZNF395 PKN1 EPHB2 VIM-AS1
STX18-AS1 PLXND1 TRIM26 ENSG00000261304 NIBAN2 CTSA ABCD1 FLCN VPS13D ADCY9 ENSG00000271430 ZNF444 PROSER3 IL12RB1 FBF1 DAZAP1 CSNK2A2 FTLP10 ENSG00000251537 RHOT2 PRKAG2 ZNF646 SCML1 FAM120B GNAZ
DPYSL2 ZNF217 HNRNPF FBXO46 FRS2 CALR3 C15orf61 U2SURP TOB2 KRR1 C8orf58 PDIA5 PPP5D1P ADAMTSL1 ENSG00000258457 ENSG00000267737 TIMMDC1 LOC124900476 GOLGA2 PRR14 SFI1 MED10 PPP4R3B-DT CCDC124 LINC01913
AVL9 ENSG00000272657 TIMP1 CBFA2T2 ACOT11 CFDP1 ENSG00000279753 ANKRD13D ENSG00000269388 LINC03146 ZBED3-AS1 PRMT7 ENSG00000269307 ZCCHC24 SEH1L AL022724.2 PELI3 ENSG00000254732 MSL3 HSPBAP1 SLC39A3 IFT54 AC244453.2 UBAC1 MIR7-3HG
XPO6 ZKSCAN2 VIM SLC5A3 ARRDC2 ZNF654 ZNF41 MIR4425 IQGAP2 LY6K ENSG00000272192 EIF4A2 RETREG3 DAP3 PPEF1 ENSG00000224523 AC008764.6 ORMDL1 OGDH ZER1 ZNF689 SCARNA2 FAM13A COPS7A EMG1-1
FAM120AOS PDZD8 ENSG00000272647 AC062015.1 NCOA3 KRTAP5-AS1 RPP14 KDM1A CDK4 MILIP ENSG00000233643 AL355001.2 AFAP1 PEX11G STAT3 LAMTOR5 GALK2 PIGX KDM5C AC005332.1 EDRF1-DT AC004908.2 AHCYL2 LAMTOR5-AS1 RIMOC1
DCAF8 CHD1 TPRA1 FHL1 COIL GNA13 XPO7 ENSG00000253819 MAFK UNC93B1 ZC3H12A RNU2-2 ENSG00000238266 TTC33 PLEKHA1 WFDC3 GLT8D1 ENSG00000256206 WDR81 ZFYVE16 PRMT3 LCOR KIF27 AC100835.1 SRD5A1
ZNF527 C11orf68 NDUFB7 IL1R1 STRA6 WNT9A APTX PDCD7 LOC100421347 GMCL1 SLC67A2 RAB14 AC069213.1 PIGT BIRC3 STARD13-AS CXADR TGIF2 RNY3P11 MARCOL SEPSECS ENSG00000167774 CHMP3 RNVU1-27 CHD4
AL359710.1 LINC01128 GLRX2 RO60 CCDC194 ITSN1 NDE1 AC010463.2 AC073842.2 ANKRD1 LHX2 AC125494.1 COLGALT1 SUDS3 GALNT11 RINT1 ENSG00000272617 RAB12 CLK3 KRT16 NEXN-AS1 ENSG00000204055 ZNF425 DTWD1 HR
OST4 RAB11A STIP1 MEIS1 ABTB1 FRG1-DT AC104777.1 MASP1 ENSG00000226652 FHIP2A ADAT2 U2SURP-AS1 NME1-NME2 LAMC1 AP003419.3 CYB561 RELT EHD2 ACTR3B TXNRD1-AS1 LFNG TTI2 MIR100HG MTHFD1L SEL1L
SUPT4H1 SLC3A2 UBE2V2 GAN SFXN5 PRKCD YJU2 MARF1 AL451069.2 ENSG00000256861 ERVE-5 MCOLN1 IST1 RTL10 WSB2 LINC01730 TTC39A MDGA1 ARID3B ENSG00000224988 ENSG00000258539 AC092944.1 NNMT CPSF6 PICALM
PAIP1 DNAH11 ATP5MF CCDC159 ENSG00000220378 TMCO1 CDK5 ITGA3 LINC02205 CNIH4 NCAM2 CPNE7 AL161640.1 MRPL34 RBMS3-AS3 LHX4 IKBKB-DT A2M-AS1 ADRM1 SMG1P3 S100A16 FBXO22 SLC38A9 FZD1 AKTIP
TMED7-TICAM2 TEKTIP1 CDIN1 AC093503.1 ZCCHC4 SRSF7 NAA38 ENSG00000188002 UTP18 ENSG00000245958 SH2D7 DHX33 L3MBTL2 SLC35E1 CCP110 AL162171.1 ENSG00000272146 ENSG00000279539 LRP4-AS1 SLC4A1AP PHLDA1 GNPTG MKRN2 C11orf58 PDHX
TTPAL GNG4 MSH6 C2 SNORA78 ZNF165 DIP2A BNC2 SEC14L1 CD55 SLC75A1 LEPROTL1 LOC124904890 MPST DIPK2A NONO YY1AP1 ERCC5 OSBPL5 SEC61A1 PDHA1P1 TMED1 CBX4 VRK3 KLHL4
ZMIZ1-AS1 HSD17B6 EIF2D BX539320.1 AC074212.1 SPIRE1 MAP1LC3B FAM8A1 KRT15 TNFRSF10D COPA CPSF3 NUMBL LOC105379327 HTRA2 MUTYH MIR3926-2 AC007347.1 MICAL2 AGFG1 ENSG00000279140 MIR5188 PA2G4 SYP TGIF1
NR6A1 IWS1 PCBP1-AS1 EIF1B ENSG00000236751 SNHG28 ZNF26 MAX CANT1 KRT80 AC010761.5 AL354824.1 ADO CSGALNACT2-DT TBX6 TSR3 HNRNPA2B1 CEP128 SKIDA1 NOXO1 OTULIN-DT DAW1 DUSP14 HTRA1 NHERF2
CCDC191 MAFA ST6GALNAC2 PPP4R3B MARCHF2 TBCC ALKBH2 RBBP4 GARS1 ADAM15 TAGLN2 MAP2K1 SELENOH TBP AC079305.1 FEM1A LAMA4 EPAS1 FAM86B3P NEDD4 KANK2 ANAPC10 MAOA MUS81 GNA15-DT
AC040170.1 RABGAP1 GDI1 NAMPT CTNNA1 IFI6 CCT4 TPCN1 DCAKD PLAU SLPI ADAM17 MBD2 SETD5 STAU2 PKM FPGS ENSG00000235494 PPHLN1 RPS26 ALDH1A2 PARGP1 RARG LINC00592 INPP5A
SEMA3F HEATR5A-DT CRYBG2 SLC29A1 ENSG00000224505 TRIAP1 DHDDS MIR5696 CDH13-AS2 CORO2A ATL3 CDH5 ZNF250 MINCR TMEM54 ENSG00000275198 AL669970.2 STMN3 DDX23 MIR4766 CNPY4 GPBP1 ISG20 MAPK14 PLEC
CSAD LDB1 VMP1 PYROXD2 PLIN5 RBM33 SAP30L PGRMC2 PVT1 GALE STRIP1 C19orf44 USP22 ENSG00000231747 CDCA7 CARD8-AS1 NSUN2 EIF1AD VWDE STK10 REXO4 ENSG00000256100 OSTC NKAIN4 PRRG4
AC008572.1 ZZZ3 AC010542.2 RPL26L1 CASC11 CA5BP1 NR3C1 SEC13 TOMM5 CFB ENSG00000241990 KATNBL1 SH2D6 USP31 CALM1 UCA1 ZMIZ1 INTS1 ABCF2 ENSG00000254699 AL451042.1 RPL18 MCF2L EYS BAX
INKA2 ACAD8 PTMA AC012307.1 NFAT5 GSDMD DDX49 FBXL8 AP005137.2 GALT ENG AP000936.1 SCAF4 BNIP1 RWDD3-DT BRI3 SPARC SPINK5 PER3 LPIN2 GPR37 CEBPZ PIPOX SNORA50C CLEC16A
GCDH GLYATL2 TIPIN DDX25 SLC4A7 ZBED8 ARF3 RAC1 C17orf75 HECTD3 G6PD NPW TMEM160 ENSG00000250222 LOC124902629 ZSWIM3 IL20 PSD3 FBXW2 SOWAHC STK3 AC090844.2 MAF1 CPSF1 ENSG00000266929
FAM81A RRAGA DOCK5 AL137802.2 RPL13 MTERF3 AL359258.2 SCAT2 ENSG00000249407 PPIL4 BTK ENSG00000235945 LOC105371956 DTNA METTL9 ENSG00000245904 CLU ETFRF1 LOC124903031 CNEP1R1 ZC3H10 RIDA THBS3-AS1 CHURC1 GIN1
RBM26 DRG2 BACC1 PHF19 GART STAP2 AC106037.3 BOLA1 EHBP1L1 DNAJC6 ENSG00000214439 GRK4 TRIR AC022509.4 KLRD1 ZNF497 AMZ2 ENPP3 HSPA1A RPL23AP82 RPS6KA5 ENSG00000213025 ELP3 MRPL1 CCDC92B
PPM1L HLCS UBALD1 MAMDC2-AS1 SPINK4 SCAND1 LATS2 CREBL2 SREBF1 LINC02831 MIR1250 SLC7A5P1 PPARD CIRBP AC004156.1 PPP1R3C PPP1R8 EIF3G RPS5 KRT17 BMP5 ZNF786 C10orf90 STRN DYNLT3
ZC3H18 AC009118.2 PAQR5-DT CAPNS1 CROT ENSG00000223508 MRPS17 AC128687.2 KATNAL1 ANKRD33B ING4 RIMKLB RNU11 CSTB NTAN1 PAFAH2 RANBP2 PLA2G4C ENSG00000278144 ENSG00000219491 HEATR5A BRPF1 INTS6 SIK3 AGK
PIGL METAP1D KIF1B ENSG00000254929 DNLZ SNHG19 LINC02363 IQCH ENSG00000228044 DPY19L4 CLPB RPL26L1-AS1 FBXL14 KPNB1 SDHAF3 TMEM115 ZFP62 NR4A2 LOC107984948 ENSG00000279602 MRPL3 ENSG00000257488 ENSG00000261717 MAP3K7 RN7SL446P
CUEDC2 HMCN1 RRAGC NOX5 FMNL3 ARID5A ABCG1 C17orf67 GLUD1P2 ACER2 SLC7A5 TST RNU6-107P MCRIP1 AC126696.1 AC004917.1 SSTR5-AS1 NFIB BUB3 RPL7AP26 BMS1P1 ERP44 POLR1HASP SNAI1 KMT2A
MIR4754 POLR1A SHARPIN INTS4 EEF1AKMT2 ENSG00000237945 FGF13 BRD2 CCNI TMC1 TKFC RPL36A-HNRNPH2 MAN1B1 ZNF331 HIRIP3 SYNPO AOPEP ZPLD1 UQCRQ EXT1 FRAT2 SZRD1 GALNT10 TGFBI GORASP1
LINC02542 AP2S1 ENSG00000267395 TMEM11 MIR5091 ENSG00000197099 KIF11 MRPL38 RIPK1 GABARAP GAS1RR RPS6KA1 PLAG1 NPTXR GSPT1 CFL1 LINC02863 GOLGA5 OSCP1 ZNF155 ARPC4-TTLL3 SS18L1 CAPRIN2 FDPS FBXO45
ENSG00000266959 AC087239.1 RPL38 AL513320.1 ENSG00000273432 COMMD6 LINC01270 MICOS13 B3GALT4 TSC1 LOC105370532 C19orf38 S100A10 ENSG00000228328 CAPZA1 ZNF326 FADS1 SMARCC2 PBK B4GALT7 DGAT1 RDX OPLAH ENSG00000272822 CLNS1A
AC123595.2 TBL1XR1 ZNF740 FASTKD3 GID4 VASP RSRP1 KLRK1 PLA2G6 ANKRD54 AC073508.3 KLF2-DT ODR4 LINC02709 CTNNB1 BAZ1B ZDHHC4 ZSCAN16-AS1 SIRAL2 ATXN2L TRAPPC9 EEIG2 EIF4E2 ANKRD28 ENSG00000224032
XRCC4 ENSG00000267149 ZSCAN31 CFAP20 ENSG00000267174 LZIC RPS2 ENSG00000267278 FLJ30679 KTN1-AS1 ENSG00000255439 UCKL1 CCDC83 ATF4 RNF7 LOC105370024 CEP170 GPR137 MTOR KCTD5 ENAH DENR SLC45A4 TBCD LINC02882
KBTBD6 RBM48 TOMM7 ADPRS MFHAS1 MCTS2 CFD PEMT LINC01011 CAMKMT MAP3K8 LLPH CLIC4 ENSG00000279306 EPS8 CHMP4B SMUG1 MED4 FAM3C LRP3 SEPTIN10 DPP9 PARN EIF5A2 RPS4XP16
ATPAF2 RAB3D GEMIN8 DLGAP1-AS6 YPEL5 BMP7 C1orf174 POLDIP2 ENSG00000279491 TSNARE1 UCHL5 INO80E AC027045.2 TOP6BL ENTR1 BOD1 ENSG00000254173 TSEN2 OS9 GDF9 H1-4 SRD5A3 AC008686.1 SNAP47 ACAP3
ZC3HAV1L ZMPSTE24 SLC39A10 RPL37AP9 MIR212 ENSG00000235058 AC100830.2 LMBRD2 ARID1B ANP32A NUTM2B-AS1 SNAPC4 AKT1 FYN ENSG00000163156 AC233992.3 KLHL25P1 HINT3 HMG20A DUT RNU6-316P NEAT1 ID3 TMBIM6 MOSPD3
S100P PIP5KL1 ACVR2B TSNAXIP1 MIR4479 MIDEAS HES1 DDX54 TNS2-AS1 MAP3K1 ELOB SLC38A1 VWA5B2 GABARAPL1 LAMP1 WDR25 ETFBKMT GLP2R OSGIN2 UBE2D2 ZNF286A RN7SL653P TADA3 BACE2 AL161729.1
CLEC4OP TRIM25 BMP1 MET SNHG20 SCAF1 SLC33A1 ZKSCAN4 LOC101927661 TSKU ZXDA ZNF230-DT TENM3 RPA2 HOXC10 GCN1 PRDX6 PTPN6 ENSG00000245750 TRIM41 DNTTIP1 ENSG00000174840 HNRNPUL1 AC078777.1 RASA2
AOX1 COPS8-DT ENSG00000258179 ENSG00000225880 AC009411.1 FIRRM FRMD4B MIR1538 ENSG00000228288 FASN TTI1 DICER1-AS1 NEK10 FKBP8 EMG1 ENSG00000279422 PRAG1 USP39 EPC2 CCT3 CHST12 SSBP1 SFR1 VXN SKP2
MYO3B-AS1 ENSG00000181222 IRF3 NME1 ENSG00000255513 TUBB2A AC242426.3 HRH1 PCBD2 TNFAIP1 BIRC5 PCSK6 TMEM205 MIR3646 ENSG00000226419 DGKZ RPS15 ENSG00000259826 ENSG00000268173 ATP13A4 GTF2IP12 PELP1-DT ZFAND2A-DT PREX1 MSANTD4
PSMD4 RNU5A-1 YRDC COA5 PRKAB2 NDUFS5 TRAF2 LOC124900554 ZNF668 ADAMTSL5 PREPL IDH3B TCEA2 Z99572.1 RNU5E-4P LINC02243 CCN1 ANKH STUB1 MIR30A SLC60A2 HIBADH BCL2L12 ID2 ENSG00000259685
COMMD1 WDR82 TMEM11-DT TGIF2-RAB5IF CDC42BPA DXO PIN1 SRCIN1 C11orf98 PHLDA2 SSTR5 KIF22 VEGFA TMSB10 LRSAM1 OCEL1 MGRN1 TRMT61B CLCF1 TXNDC9 OTUD7B MFSD11 TAF5L DOLK PTPN14
ENSG00000255508 MAZ RNF11 JADE2 ZNF230 GTF2H3 RECQL VAT1 RPS28 MTIF2 NKAPD1 NOSIP ZNF785 GCNT2 EPB41L4A ITPK1 PSMB3 UIMC1 UHRF2 KAT6A AMOTL2 WNT5A LOC93429 RIC8B ENSG00000252211
RBM15B Z82244.2 SRGAP2C COX16 FOXP2 SACK1H EVA1C CNPY2 SERPINB2 ARMC1 ZC3H3 FBXL19 NOL11 FAAP24 MIR7160 LAS1L DNMT3B SIPA1L1-AS1 CHILL1 LOC100288416 PTP4A2 TCEANC2 YDJC CSGALNACT1-AS1 AKR1E2
SACK1A STRBP ZNF79 AC123595.1 LHPP AIRIM PI16 AC026803.2 HMGA1 LNCATV N4BP3 PHF5A AC010768.2 NUDT3 PEAK1 AC015936.2 SFPQ MAD2L1BP TPR SRPRA ACVR1B ENSG00000177337 GFI1B KIF18B AC009720.1
PRDX1 TMEM167A TLN2 CEP19 LINC01732 CIAO2B PPP1R13L ENSG00000279106 CCDC88B PUSL1 ZNF821 QSER1 TGFBR3 RPL12 EML2 IGFL2-AS1 EHMT2 ACBD4 ENSG00000259522 HSDL1 CLPTM1L SAMD11 TRABD ENSG00000225760 AK5
TSSC4 CD59 ENSG00000198106 UGT1A6 SPECC1 ZNF106 PSME4 NADK LOC124903523 DLX4 MRPS24 UTS2B ZNF496 GPKOW C4orf54 SNORD48 SNX8 ATG16L2 HNRNPAB FAM24B ENOSF1 LINC02293 GLRX3 QTMAN ELOVL1
AP5B1 CCNDBP1 RNF217 CFAP43 STAG2 ATXN10 METTL13 PHF23 PELP1 PER2 SNX17 CCNC ENSG00000124224 UNC50 NFIC ATAD2 NAGLU RPL8 RABL2B DNM1L ID2-AS1 MBTD1 HISLA SPTLC1 NELFB
DCLK2 DROSHA HEATR1 RYR2 VAV3 RGS20 H2BC18 AC013652.2 PDE4C RBM28 MKNK2 TTC13 IK PTPRM NOC4L PDXK ARRB1 ACYP2 ADAMTSL4 DGAT2-DT SH3TC2-DT SPTAN1 GSK3A TRIP13 PPIB
ITGB1BP1 LAMTOR2 DUSP5 HSPH1 SLC25A39 ZSWIM8 STK40 IFT56 GDPD5 HEXIM2 ATP8B1-AS1 PI3 AC091820.2 ERI2 AZIN1 IER5L TGOLN2 PHYHIP LURAP1L-AS1 STK4 MRPS16 TFEB UTP15 ENSG00000228242 SLC37A4
ENY2 ACP2 PSMG2 B3GALT9 TACC1 AC006483.2 BZW1 JSRP1 FGL1 VWA7 TRAM2 JPT1 ENSG00000267334 ENSG00000275011 PALMD LSM5 C1orf226 ENSG00000235045 ENSG00000169084 TRMU RPS6KB2 HIVEP1 AC027237.4 PSMB7 ATG5
TMEM150A FIS1 MYO9B SRSF2 MEX3A ZNF580 ENSG00000268230 FAM204A YTHDF2 PEF1 GAPVD1 LINC02026 CARD10 C8orf76 DMWD SLX9 EPPK1 GOLT1B KLF2 PGAM5 TMEM170A ENSG00000259943 LRRC75B SP2 AL133551.1
ENSG00000257839 WDR89 LSM10 GABRE MAN1A1 AC005523.1 TGS1 OLFM1 LINC01849 CACNA2D3 AC073530.1 USP30 ENSG00000258711 ZFPL1 PPP1R2 FEZ2 RAD51D NCSTN CIAO2A ARHGAP21 CDK11A UROD MCCC2 BRWD1 STX18
VPS9D1 AC015912.3 SMC2 GDPGP1 TXNRD1 RNU6-1220P SNRPA1 EIF2AK1 AC011891.2 MADCAM1 TPM3 TSPAN19 STXBP5-AS1 GAPDH RUNX1T1 ENSG00000263017 ENSG00000250362 RN7SL181P PTK6 RRN3 SEPTIN7 CSGALNACT2 RWDD3 UNK AJUBA
SAV1 CRK SKI H3C1 LOC112268136 MRPS23 PODXL EDNRA BBOF1 NDUFA10 ATF7IP2 RNF38 NUDT13 LINC01132 ASB5 ENSG00000249673 TBL3 PDE1A JADE1 ZNF554 B4GALT1 LUCAT1 SLC44A2 PPAN-P2RY11 MTHFSD
PDLIM5 RPS7 C12orf76 ZNF687-AS1 SYT12 MED23 NARF-AS2 WSB1 RPL27A EMC8 ZBTB35 CISH PAXIP1 SKIL NUP188 POR ENSG00000177803 AHSA1 ACBD3 EP400 REXO1 STX6 ZW10 AC087521.3 LTBR
RCC2 NFE2 RC3H1 PRPF6 ENSG00000235790 RNU5F-1 ZNF473 HTR5A SNHG7 LINC00513 NELFE SH3BP4 RPS27 ZNF621 GPAM BRD9 ZNF774 SMG5 NDEL1 AL033384.1 PSMA7 PHAF1 ENSG00000255568 ENSG00000263020 TRAF7
ITPR1-DT PSPC1 CDC40 LINC01962 MIR99AHG TSC2 MPLKIP AL157937.1 ENSG00000273049 UBE2O R3HCC1 PCBP2 ABCA10 JRK STOML1 GNB1L ING3 ISCA1 IPPK MBTPS2 APIP ZBTB20 TCIM CEP78 OAZ1
FOXA3 PSMD9 SH3GL1 PIH1D1 KAT5 MEOX1 TMEM132B BCAP31 DFFA GRID1-AS2 ENSG00000249776 NEK6 MDM2 MIR7-3 MAP7D1 LINC00707 GRAMD1B VLDLR-AS1 PITHD1 CDCA8 AC020978.4 ALDH3B1 REXO5 ARL8B SNRPB
RPL36 TUBGCP4 RIN3 AXL TM4SF4 TYW2 ENSG00000226330 ZNF335 PLEKHA2 ABHD11 CSK MEGF6 ENSG00000267001 NDUFA12 EIF3B DLGAP4-AS1 DAB2 ENSG00000228175 RPS21-DT AL033381.1 MCM2 ENSG00000227036 AC003685.1 ENSG00000272662 AF121898.1
DCP1A FAF1 CWF19L1 SPRYD7 LINC01978 RBM38 YIPF4 DRC10 CMPK1 DUSP2 NAV2-AS3 KPNA1 RNF19B PTPDC1 ZNF830 CTBS WEE1 VPS33A RPL22 SERPINB1 DYNLL2 LGALSL ZFAND5 LMTK2 LINC01010
AP1S2 FANCI ENSG00000273272 ENSG00000279901 MIR584 CSKMT RAX2 SNHG15 AC008738.1 PCGF3-AS1 TAOK1 GUSBP1 KDM5B KATNB1 ENSG00000260475 ULK1 BCL6 ZNF302 NR4A1 RAET1E CCNL1 RCOR2 SSR1 AL122125.1 AHNAK2
SOCS1 KLHL20 MIR4295 SLC12A6 SLC25A16 DPYD AL121790.2 FBXO48 RTP2 AP000864.1 ERLIN2 FAM120A RPS12 SNHG32 SEPTIN7-DT FAM241B CSRNP2 CTNNAL1 COPS9 LOC105369167 SNX16 PPP1R12B ENSG00000262001 OLR1 SEPTIN9
RPGRIP1L AL031432.3 MMACHC ENSG00000272721 ALDH18A1 SLC2A3 ITPRIP CCT6B SNCAIP-AS3 IER5 AHI1 ARL3 LIMA1 KCNAB2 S100A2 COG3 CCAR2 RSL24D1 H4C3 EXOC3 HSPA6 PHB2 BEGAIN AC137590.2 MRI1
GSK3B-DT BICDL1 CMTR2 OTULIN ABCC3 ELOA-AS1 INTS6-AS1 TGILR MXI1 AMPD3 SUFU CAPZA2 DIO2 ZNF510 DDX42 ZBTB40 VPS25 AC022916.1 GAREM1 LRRC37B GATB CPAP LINC01537 CRBN C1QTNF6
SNX9 AC134682.1 STRAP RHOBTB2 TATDN3 BANP R3HDM4 HUWE1 ST6GALNAC6 IFT20 NARS1 RNF168 GTF2IRD1 HDGF GEMIN6 ADGRF4 MAP2K3 LOC105373496 DGKD IKBKG KCNC4-DT ENSG00000237864 GFM1 LINC00706 INTS5
ICMT-DT TMEM182 ZNF596 ZNF76 PRCC ZNF324B HM13-AS1 NDOR1 AC009403.2 SIGMAR1 STK35 DENND3 WASF1 MIR548AW ENSG00000255292 RAB31 SDE2 LMO7 CLINT1 ENSG00000231770 FAM133B CDCP2 AMER1 MGC27382 RBAK
MAPK10 PHF13 DLST SNRPD1 BANCR SUPT7L STAU1 SLC48A1 TSPOAP1-AS1 NIP7 SMAD3 EMC7 QRICH1 RN7SKP175 ENSG00000228098 ACER3 HAUS6 CCT5 AC105137.2 CSTF2 SNAPC3 CLIP1 CCN2 FOXP4-AS1 ENSG00000281311
ANKRD46 DEGS1 MKLN1-AS WBP2 AC023137.1 ZNF207 PPARG TRDMT1 AL356488.2 FLOT1 MKLN1 ARPC4 AC126763.1 ID1 VPS72 NCBP3 METTL18 SYMPK SOX6 IER2 SQSTM1 PSMB1 FOXRED1 ALDH7A1 CCDC107
CRB1 GFER MRM3 TCEANC WASF2 PCSK9 PCID2 SNORD101 TBC1D2B STX10 CTU1 TBX3 SOS1 PAN2 ENSG00000144785 AL139246.4 KLHDC10 ELF2 RPRM PPCDC CACTIN RTEL1 TBC1D31 AL353651.1 ENSG00000197182
LINC00473 EFNA1 COMMD3 USP3 AC114956.1 IER3 ENSG00000259899 NXN ZNHIT2 ENSG00000280266 LOC124900267 SLC4A2 KLRK1-AS1 METTL2B CISD3 NFE2L2 ZC3H6 UCK2 SON MAP4K4 SNX1 CDKN1A MTG1 ZNF225-AS1 RNA5SP283
ENSG00000267082 TRADD AL357314.1 VRK1 CGGBP1 CNTLN PHF20L1 TVP23B TMEM14B ENSG00000271200 ENSG00000230091 LINC01275 TBL1X GOLM2 GAD3P SLC7A6OS PGM2L1 JMJD4 ARHGAP45 ENSG00000283299 EIF4ENIF1 RAD52 SRI ENSG00000239911 MT2A
ENSG00000183514 SLC6A6 ZP3 KRT7 FIBP CITED2 FHL2 COASY RPP40 TXNRD2 WDR83 KBTBD6-DT RBSN DPY19L1 LINC01547 FBH1 HASPIN ENSG00000279859 AQP3 PINK1 MRPS6 IRF2BPL RAP2B RAB30 SIL1
TOP3B PAXIP1-DT RELB HSPA1L TRIM29 ACTR1A LINC02015 ENSG00000272273 AC104123.1 IFRD1 ENSG00000248925 PLOD2 TECR BBX DUSP1 NCAPG2 NDUFAF8 TMEM79 UBR1 WDR87 PPTC7 BANF1 CASP9 PTRH2 ENSG00000236807
ZSCAN32 SERTAD2 PGM2 SALL4 SPINDOC PYCR1 PNKD H2AC20 ENSG00000218976 SLC25A28 ASB6 CIB4 SLCO4A1 CTSZ LOC101929106 COMMD4 PABPC4L GNAS LINC02028 BICD2 MCL1 LOC124901990 LINC03143 PSMA3-AS1 CENPT
TOMM6 AC015726.1 FBXO31 RNF138P2 BRD7 ATP5MJ MRPS31 ATP5PO MAG LOC124900275 Metazoa_SRP STX16-NPEPL1 MTMR1 NR2F6 NR1H3 PSMG4 GBA1 C1orf159 MCTP1 SFXN2 WDR44 FAM86EP INTS9 ENSG00000272438 HIPK3
VIPAS39 ICMT ACADM LCORL PNPT1 ZBTB17 CPNE2 TRAK2 PLEKHA5 PSMD12 FAM185A DNAI7 AC067930.1 APLF ENSG00000237352 MITF LINC01686 AC133552.5 USP12 MYD88 ZBED3 NDUFC2 CP LIN37 RCOR3
ZNF316 VDAC2 TMEM203 NUF2 SLC50A1 CEPT1 SSH1 C5orf34 KCNC4 TMEM68 ENSG00000280987 ZNF354A LPIN1 COG8 SGTA FAM222A UQCC4 TUBG1 NDRG1 PIEZO2 RNU7-27P RGS5 STK25 AC080129.1 TMEM259
ENSG00000251131 UBE2F-SCLY LINC02518 AC093512.1 FASTKD1 PTOV1 SUGCT C11orf86 ZNF436 ZNF276 HDDC3 LINC00687 RTEL1-TNFRSF6B TIMM29 RASAL2 MNAT1 CPSF4 CCDC85C ENSG00000278952 SETD4 CEP85 PCYT1A SNX3 RAD51B POU6F1
USF2 FAM149B1 AL161937.1 TMPO COPS2 H3-3B ENSG00000249494 NOM1 AL358933.1 ATAD5 SLC25A25 ENSG00000267598 ENSG00000266933 SIRT4 ENSG00000251249 PARD3 NDUFAB1 PTDSS1 ENSG00000258446 RNU6-800P INTS13 CHM MAPK8IP3 WRAP53 IQCE
SCAMP5 QTRT2 ENSG00000230641 ENSG00000224361 MECOM SLC37A3 ZNF598 ZNF581 C4BPB NEK7 FBXL19-AS1 PMPCA PAK2 ENSG00000234784 WDR74 IGF1R DAGLA LTA4H BAIAP2 NRBP2 RPL7P30 EIF2B1 CSNK1G2 ENSG00000279329 AC117394.2
TSLIG1 EEF1A1P23 ADGRG1 POLM ANXA11 POLG NCOR2 PTCD1 PDE7B PMS1 DSTYK GREB1 SURF1 LPIN3 AC023509.3 PRKCH FASTKD5 SKIC2 ST3GAL4 CYB5B AKIRIN2 SLC19A2 PRSS23 C10orf88B SBNO2
LINC02098 KMT5B NFU1 TIMM21 NTHL1 ANXA2 ARRDC3-AS1 PDCD6 SNORD118 MEN1 IDH2 ACAA1 INHA TRAPPC8 NMNAT1 SLC44A1 MEF2C CEBPA MIR4727 MAST1 RBM47 KLHL12 ENSG00000221562 DYNLT2B ARL14
DUSP16 CDIPT COMMD2 PLSCR3 SGK1 TOR1AIP1 RFTN1 CAPN15 SNORD13 TULP2 COL12A1 TPI1 AL118558.3 FOXO3 RHOBTB3 MTRR SLC16A5 MRPL24 LOC101928053 WDPCP SNHG4 KPNA7 ELANE HMBOX1 INO80B
AAMDC SPOUT1 AC034102.3 CDCA5 GLI4 TSFM PRIM1 FAM91A1 CTNNA1-AS1 IQANK1 TARDBP RAB30-DT WDR70 LRRC37A3 RPL37 ZNF605 ENSG00000283590 CDH10 ST6GAL1 SPHK2 YPEL3-DT PIH1D2 TNFRSF1A VKORC1 FRA10AC1
C19orf53 NSL1 BLOC1S5-TXNDC5 HEXD RNF19A EIF4E ENSG00000279742 CEP89 YIF1B TTC39C DNAJB2 PHF12 SF3A3 TEPSIN VPS35 VPS50 ZNF500 STXBP1 ZNF627 COG2 PTPN21 NIPSNAP2 PDCD10 ENSG00000271855 ORMDL3
JMJD8 RPS3 TOE1 ENSG00000281010 DTNB ERAP1 SSH3 COPS8 SPIRE2 TXK KRT18 PUS3 CAMKK1 WDTC1 Y_RNA AGPAT2 ENSG00000244300 EPCIP-AS1 LINC01350 GATA2 DDX17 IFTAP WDR37 ENSG00000269590 MED15
AC005920.1 GNB5 RPL32 LINC03017 CNIH1 SERPINI1 SEC62 SSBP2 SNORA57 NUDT9 RUMY2 EXD3 BOD1L1 DAPK2 LACTB2-AS1 DUS2 KIAA1958 IFRD2 MYL6B AC114488.3 MRPL11 SHQ1 MTA2 KBTBD7 CCDC77
UBE2V1 PIP4K2B DNAJA1 RNU6-1039P SNHG11 RPL27 SAMD8 MALAT1 MRPL51 HTD2 ENSG00000196295 VCL PPP6C ENSG00000258924 ENSG00000276528 PEX12 SYDE1 SCAF11 WNK1 NOC2L TM9SF3 ZNF398 PHF20 CMIP ATG16L1
UBA1 ZFP69B DOK1 ITPR1 SMARCE1 OPHN1 TSPAN10 TRAM2-AS1 BABAM1 ZNF436-AS1 AVPI1 EIF2B4 ENSG00000227775 DMXL1 DDX51 H4C5 EVI5L AC127002.2 LGR4 MON1B TPD52 GATAD1 ZNF584 HEG1 PPAN
SLC16A1 EED ENSG00000256950 RASSF8 CPEB4 GNAL RNF149 LINC03023 MEMO1 CARD8 VHL CSGALNACT1 RNF187 ENSG00000272741 SPRYD4 EP400P1 SYNM PALB2 ENSG00000221990 LIFR ENSG00000235021 NHP2 ENSG00000204060 HNF4A ENSG00000283352
JUNB ENSG00000253552 CHURC1-FNTB AGL VWA8 EMC1 SMARCAL1 ENSG00000279086 LOC124904669 CUL3 RXFP1 AC245041.2 RNVU1-26 ERGIC1 SCYL1 DUT-AS1 INVS AC016027.1 PTGS2 AL353708.3 RSF1 TJP3 PTPA RALBP1 GPR157
FAM229B ALG9 ACP6 ENSG00000259265 RABEP1 ENSG00000275674 CRIP2 ZFP42 TAF6 MZT2B HSBP1 SHMT2 GDF11 LINC00612 ATP5MF-PTCD1 AC145285.3 PAXBP1 IL1RAP ENSG00000260735 STX16 TOB1-AS1 MICU1 FSD1L ENSG00000273734 LINC00680
EDEM1 ENSG00000238058 ALKBH3-AS1 LRRC27 SURF2 ENSG00000258620 AC245014.3 DVL3 NDUFAF7 RPL32P3 NMT1 NR2F2 NOP14 ENSG00000270332 UGGT1 NDUFV3 GPR107 ENSG00000279590 ENSG00000262099 THUMPD3-AS1 ENSG00000266904 MISO1 ATPSCKMT THADA HOTAIRM1
HOXA1 RPS13 ATP1A1 DRAP1 PTPRE EIF4G1 INO80B-WBP1 CSNK1E HNRNPDL TFAM AUP1 RC3H1-DT PKD1P6 LINC02815 THYN1 VPS51 CYB5D1 AC026785.3 BRD3OS TMEM41A RANBP10 ENSG00000277602 ERLIN1 ANKRD16 AL357033.3
ZNF655 ENSG00000280232 PEX1 COX6CP5 GPT2 AURKA PHLDB2 HPSE ALG10B THEM4 CEBPD ENSG00000256966 CHCHD7 FBXW11 HSPA4 FOSL2 SAXO1 AP000769.2 ST3GAL2 DMAP1 ENSG00000264300 RLF ZNF56P ENSG00000260650 RAB3GAP1
SLC8B1 KPNB1-DT ENSG00000253698 NPLOC4 ACOT8 AP2B1 CRKL ENSG00000250299 RBL1 NDUFA2 ACO2 HSPA1B PSAP SLAMF6 CDC73 ENSG00000254780 KLF4 ENSG00000279691 MIR3190 MAP3K6 RFX2 MIR548AL LCNL1 ZNF225 ENSG00000259132
LOC100130612 HIF1AN DNAJC11 RND3 GOLGA8B LOC127814295 MTND4P6 DCUN1D5 NRP1 FOXJ3 ENSG00000236352 RPUSD1 PLRG1 TUBE1 UTP11 AL049840.4 ENSG00000282024 CFP PTDSS2 ARL15 RPL36A FOS LNC-LBCS EPGN TRA2B
RRM1 AC068724.1 FBXO42 ZFAND2A SLC30A1 FSTL3 MYEOV NDUFA7 VTRNA1-2 MTM1 SLC35B3 GSN LONRF1 ETFA GSK3B FNBP4 RPS6 NSUN4 ZDHHC23 RASSF8-AS1 AOAH CC2D1A ERI1 ENSG00000225975 VGF
ENSG00000198948 MAN1C1 SKP1 ENSG00000179038 DSCC1 NOL7 GFPT2 ELL2 ENSG00000224311 POLR2G LOC102546299 DENND1A FAAH2 PRDX4 EIF2S2 AC096920.1 SMURF2 PPRC1 DNAJB1 ARFRP1 APOBEC3B APOO TUBGCP6 RRP15 IDH3A
BMAL1 STK4-DT POLR3B C9 TMED7 TRABD-AS1 LSM14A WDR53 NOG NEURL2 HGSNAT CHRNB1 PLEKHG4 CHTF18 TCAM1P STRADB ENSG00000226133 LRRC59 ITGA2 SELENOO PCYOX1 ENSG00000259579 FRG1 BBS1 ENSG00000258186
SMPD4 SCAPER ZNF174 CSTF1 CALCOCO1 ENSG00000264187 AQR ENTPD3-AS1 LOC646012 YAF2 LUZP1 KRT8 ZPR1 PDE4D BET1 SCN1A CAPN5 ENSG00000215154 STAU2-AS1 ENSG00000279599 FSCN1 TRIML2 SLC12A3 LOC124903629 UBXN2B
CACFD1 ACTB COX8A TBC1D12 SGMS1 ENSG00000280265 CREB3L1 ASF1A ACKR3 TMEM254 EIF4G2 ENSG00000196741 CSNK2B ENSG00000264920 MEX3D ENSG00000234811 STMN1 EHD1 HIKESHI LOC105372295 AC009133.4 LRP5 ETF1 MRTO4 LYSMD1
RAB29 CDC42SE1 PGBD4 CRTC2 PIWIL4 GATC ENSG00000253227 C8orf33 SPACA6 HNRNPC WAPL-DT H2BC21 PANK4 P3H2 ENSG00000260498 HSPB6 SCAT8 AC008738.5 STUB1-DT AC097478.1 SHANK2 GTF2E2 OGFOD3 ADPRHL1 Z94721.1
LINC02532 TXNL1 TFAP2A ARV1 AL137071.1 API5 CXCL2 TRAPPC3 ADAMTS18 TP53INP2 CALM3 POLR1G HIPK1-AS1 AHCTF1 WEE2-AS1 TTF2 VWA5A BAIAP2-DT LINC02209 ASB8 IQCH-AS1 SDR16C5 CHFR MYPN ENSG00000260927
ZKSCAN2-DT HAUS8 FAM168A PPM1B MAN2C1 SNORD60 ENOPH1 SEC11C GPRC5A TMA16 RRAGC-DT CCT8 ENSG00000278013 DLL1 TPP2 ENTPD5 ERVK3-1 ANXA7 TSEN34 DNAAF1 SDCCAG8 TAF4 PDPK1 WRNIP1 SRSF1
ZGPAT ENSG00000218180 ENSG00000261067 SLC39A13 SEC24C MIR4492 NLE1 PARP16 RP9 WDR83OS UQCC3 ALDH3A2 SRPK1 MPPE1 YKT6 ENSG00000277142 KLC1 KLF6 CKAP5 NDC1 AP3S2 MPI TMC6 CERT1 BACH2
SNN LOC105372165 NFKBIA ZXDB ALDOA AC099541.1 HNRNPU MSI2 ARL4A SMARCA4 LINC02593 FHAD1 ARF4 EDEM2 CCDC57 PCGF2 H4C8 PAQR5 NAMPT-AS1 AC004231.3 MTF2 ATG101 LOC124900414 SNORD104 ZNF148
ECD ABT1 P4HB POLK RN7SL521P EIF1 RBM34 ARFGAP1 ARRDC3 MOGS SORBS3 ENSG00000227540 TTC21A ENSG00000257137 COMMD10 QDPR ENSG00000256514 ENSG00000251151 ITGB1-DT ENSG00000240875 SLC15A4 BCO2 AP1G1 ENSG00000267676 FAM227B
RBM26-AS1 PERP SRFBP1 STK32C RCCD1 NR4A3 ATP13A2 ENSG00000255198 FLAD1 ZNF112 RDUR LLPH-DT PON1 AC124067.4 SNAP23 TRIB1 RNFT2 BASP1 RPS3A RAD9B RN7SL346P RORC ZNF341-AS1 SPCS1 CGA
DCTN5 UBQLN4 KTN1 SMIM10 SLC49A4 KCTD10 AD000671.3 TSKU-AS1 IPO4 CYP46A1 TMEM222 PEPD SNRPB2 SNORD54 PLK2 TCP11L2 UBE3B PTP4A1 REXO2 TIMM23 RF02164 PEX3 PRPF3 SNX12 CFAP54
BLOC1S5 ZNHIT6 LAPTM4B MCRIP2 DDB1 TMEM121 ZBTB12 HARBI1 CDK13 CBX3 CLPX ADSS2 ARID5B BAMBI BDKRB1 LMNA TDP2 MTFR2 HOOK2 BIN1 PANK3 ENSG00000261071 ATL2 FTO AL034428.1
COX7B PORCN PRKCI YPEL3 OSR2 BRD3 AL109811.4 SCRIB HERC4 SLC11A2 MAFG FOXP4 ATG13 WWTR1 ENSG00000259467 AGK-DT SMAD6 VPS29 CWC25 OGT HSP90AA1 IDI1 RPL15 PLXNB2 CRPPA-AS1
ZNF783 TCF3 ENSG00000236318 PSMD11 ENSG00000250247 XPOT AURKAIP1 FBXO32 FHL1P1 LINC02889 CSNK2A1 URB2 AC027307.1 ENSG00000255432 TP53 INTS12 C5orf22 VMA12 AAMP YEATS2 RPS17 CSTF3-DT CHEK2 POMP SPNS1
CDCA3 LINC01843 CEBPA-DT LINC02958 TSPOAP1 UBE2F GPS2 ZNF589 LIN7B OAS1 KLF3 COX7C DHX8 NOXA1 ENSG00000236677 ZDHHC14 SLC19A3 AAR2 MYDGF RPS20 ALCAM PABPC4 AC098934.4 ASAP3 RDH10-AS1
BCORL1 GDF15 PPIP5K2 PIP4K2A KIAA1671 GLOD4 SAMD9L MAPKAPK3 ABCA5 AC007950.2 LMTK1 AL160313.1 CEP43 YIPF2 GPCPD1 PRRG2 PTPRH FAF2 RNF126 RBAK-RBAKDN CDIPTOSP ENSG00000263370 TARBP2 LASP1 NARF
NORAD TMEM59 HIPK1 NDRG4 NDUFAF1 WHR1 ARL6IP4 MAPK1IP1L TICAM1 MTCL2 GPANK1 CHERP GAS2L3 SPAG9 LINC00112 DGAT2 VTRNA1-1 TSACC ENSG00000233483 METTL21A RPS21 MFSD12 ADCK1 CCDC192 ABCA7
MIR3163 SMAD7 ENSG00000146147 ENSG00000228293 ENSG00000255104 NDUFB10 ATAD3A LOC105379109 HERC5 CCDC146 SBF2-AS1 SEMA5B GNAQ AC092117.1 EIF2B5 OAF SACK1D IL23A EXOSC6 SLC60A2-DT SNHG25 RAB8A SMIM29 POLR1H RGS2
BX323046.1 NUP93 HYAL2 DDX47 CCDC163 AP001021.3 ARNT SNRNP48 NKAP SAP30L-AS1 RN7SL418P MAN1B1-DT RHOC LARS1 ST7L THRAP3 SNORD15A ITGAE TSPAN1 SLC9A1 PCIF1 TEAD1 KCNK1 CES2 NAB1
TUT1 ENSG00000257649 ATR ENSG00000223745 POLG-DT ENSG00000257221 BRME1 RNVU1-14 ENSG00000200084 TPPP MPND AC012065.1 RNU4-1 POP1 ENSG00000272980 DBP C1orf122 NKIRAS1 GAS1 RUSC2 TM4SF19-AS1

Factor: PYGO2 (pygopus family PHD finger 2)
